microRNA set: dipeptidase activity (GO:0016805)
Species: Mus musculus
Database: miEAA, GO Annotations indirect mature

microRNAs (14):
- mmu-miR-142a-5p
- mmu-miR-1892
- mmu-miR-3103-3p
- mmu-miR-340-5p
- mmu-miR-343
- mmu-miR-344d-3p
- mmu-miR-344e-3p
- mmu-miR-3473c
- mmu-miR-34b-5p
- mmu-miR-410-3p
- mmu-miR-511-3p
- mmu-miR-5120
- mmu-miR-743a-3p
- mmu-miR-743b-3p
